InterPro Domains 2019
Organism: Saccharomyces cerevisiae
Source: YeastEnrichr
Each entry lists genes whose proteins contain a domain or belong to a family.

MRPL40, RPL26A, RPL26B, RPS4A, RPS4B, SPT5 (KOW)
CIN8, KIP3, KAR3, SMY1, KIP2, KIP1 (Kinesin motor domain)
ASP3-2, ASP3-1, ASP3-4, ASP3-3, ASP1 (L-asparaginase, N-terminal)
VID30, SIF2, MSS11, TAF5, FLO8 (LIS1 homology motif)
MCM4, MCM5, MCM6, MCM7, MCM2 (MCM N-terminal domain)
MCM4, MCM5, MCM6, MCM7, MCM2, MCM3 (MCM OB domain)
MCM4, MCM5, MCM6, MCM7, MCM2, MCM3 (MCM domain)
TIF4631, TIF4632, STO1, SGD1, CWC22, NMD2 (MIF4G-like, type 3)
PMT5, PMT4, PMT7, PMT6, PMT1, PMT3, PMT2 (MIR motif)
RPN8, RRI1, RPN11, PRP8, NPL4 (MPN domain)
PRP11, YHC1, RTS2, BUD20, REI1, PRP9 (Matrin/U1-C-like, C2H2-type zinc finger)
BDS1, GLO2, GLO4, FMP30, YSH1, CFT2 (Metallo-beta-lactamase)
SYP1, RET2, APM3, APM4, APM1, APM2 (Mu homology domain)
BAS1, RPI1, EAF1, REB1, NSI1 (Myb-like domain)
TYE7, HMS1, INO2, CBF1, PHO4, INO4, RTG3, RTG1 (Myc-type, basic helix-loop-helix (bHLH) domain)
MYO4, MYO5, MYO1, MYO2, MYO3 (Myosin head, motor domain)
YSA1, IDI1, PCD1, NPY1, DDP1, DCP2 (NUDIX hydrolase domain)
RFA2, RFA1, DED81, SLM5, MSD1, KRS1, DPS1, MSK1 (OB-fold nucleic acid binding domain, AA-tRNA synthetase-type)
MTG2, YLF2, OLA1, RBG2, NOG1, RBG1 (OBG-type guanine nucleotide-binding (G) domain)
MCR1, NCP1, AIM33, CBR1, YHB1, MET10, PGA3, TAH18 (Oxidoreductase FAD/NAD(P)-binding)
DNF1, DNF2, DNF3, NEO1, DRS2 (P-type ATPase, C-terminal)
DNF1, DNF2, DNF3, NEO1, DRS2 (P-type ATPase, N-terminal)
TDA8, FLO1, FLO10, FLO5, FLO9 (PA14 domain)
TDA8, FLO1, FLO10, FLO5, FLO9 (PA14/GLEYA domain)
MEC1, TEL1, TRA1, TOR2, TOR1 (PIK-related kinase)
ESL1, ESL2, DIS3, SWT1, FCF1, NMD4, NOB1 (PIN domain)
PTC5, PTC4, PTC7, PTC6, PTC1, PTC3, PTC2, CYR1 (PPM-type phosphatase domain)
CBF5, NIP7, TMA20, TMA64, PRO1 (PUA domain)
PFA3, AKR1, AKR2, ERF2, SWF1, PFA5, PFA4 (Palmitoyltransferase, DHHC domain)
MAS2, MAS1, COR1, AXL1, CYM1, STE23 (Peptidase M16, C-terminal)
MAS2, MAS1, QCR2, COR1, AXL1, CYM1, STE23 (Peptidase M16, N-terminal)
ICP55, MAP2, MAP1, ARX1, FRA1, SPT16 (Peptidase M24)
YPS6, YPS5, YPS7, BAR1, MKC7, YPS1, PEP4, YPS3 (Peptidase family A1 domain)
PEX28, PEX29, PEX30, PEX31, PEX32 (Peroxin domain)
IPT1, YSR3, LCB3, CAX4, LPP1, DPP1, AUR1 (Phosphatidic acid phosphatase type 2/haloperoxidase)
SLC1, CST26, TAZ1, GPT2, SCT1 (Phospholipid/glycerol acyltransferase)
RPT5, RPT6, RPT3, RPT4, RPT2 (Proteasomal ATPase OB C-terminal domain)
PRE9, PRE8, SCL1, PUP2, PRE5, PRE6, PRE10 (Proteasome alpha-subunit, N-terminal domain)
PMT5, PMT4, PMT6, PMT1, PMT3, PMT2 (Protein O-mannosyl-transferase, C-terminal four TM domain)
YPK2, YPK1, SCH9, YPK3, PKC1 (Protein kinase, C-terminal)
